Organism: Bos taurus
Source: Gene Ontology annotations
Aspect: molecular function
Evidence codes: IEA electronic annotation

Genes annotated directly (1):
- BRD3 (bromodomain containing 3): enables, IEA

GO term: histone H3K27cr reader activity
A histone reader that recognizes a histone H3 crotonylated at lysine 27.
Identifier: GO:0140038
Parent terms: is a histone H3 reader activity
